lanosterol synthase activity
Gallus gallus, Gene Ontology annotations

Catalysis of the reaction: (S)-2,3-epoxysqualene = lanosterol. This is a cyclization reaction that forms the sterol nucleus.

Identifier: GO:0000250
Synonyms: 2,3-epoxysqualene-lanosterol cyclase activity; OSC; oxidosqualene-lanosterol cyclase activity; oxidosqualene:lanosterol cyclase activity
Parent terms: is a oxidosqualene cyclase activity
Aspect: molecular function
Evidence codes: IBA biological aspect of ancestor; IEA electronic annotation

Genes annotated directly (1):
- LMBR1 (limb development membrane protein 1): enables, IBA; IEA
